triplet codon-amino acid adaptor activity
Gallus gallus, Gene Ontology annotations

The codon binding activity of a tRNA that positions an activated amino acid, mediating its insertion at the correct point in the sequence of a nascent polypeptide chain during protein synthesis.

Identifier: GO:0030533
Parent terms: is a mRNA binding; is a molecular adaptor activity
Aspect: molecular function
Evidence codes: IEA electronic annotation

Genes annotated directly: enables, IEA (10):
J6367_mgt03 J6367_mgt05 J6367_mgt06 J6367_mgt07 J6367_mgt08 J6367_mgt11 J6367_mgt12 J6367_mgt17 J6367_mgt19 J6367_mgt20

Complexes and other annotated entities (20):
- lncRNA (ENSGALG00010006272.1): enables, IEA
- lncRNA (ENSGALG00010030072.1): enables, IEA
- long non-coding RNA NONGGAT002524.2: enables, IEA
- long non-coding RNA NONGGAT002525.2: enables, IEA
- long non-coding RNA NONGGAT002526.2: enables, IEA
- long non-coding RNA NONGGAT002527.2: enables, IEA
- non-coding RNA: enables, IEA
- Phe tRNA from Gallus gallus (PDB 8Q7Z, chain V): enables, IEA
- tRNA: enables, IEA
- tRNA Trp BCA: enables, IEA
- tRNA-Ala: enables, IEA
- tRNA-Gln: enables, IEA
- tRNA-Glu: enables, IEA
- tRNA-Leu: enables, IEA
- tRNA-Met: enables, IEA
- tRNA-Pro: enables, IEA
- tRNA-Ser: enables, IEA
- tRNA-Thr: enables, IEA
- tRNA-Trp: enables, IEA
- tRNA-Tyr: enables, IEA
